Gene list: T-900607
Species: Homo sapiens
Database: Harmonizome dataset DGIdb Drug Targets 2026
Link: https://dgidb.org/results?searchType=drug&searchTerms=T-900607
Set type: drug
Association: protein-drug associations by data aggregation and curation
Measurement: association by data aggregation

Genes (15):
TUBA1C, TUBB2B, TUBA3E, TUBA3C, TUBB4A, TUBA4A, TUBB3, TUBB6, TUBB8, TUBA1B, TUBB4B, TUBA1A, TUBB2A, TUBB1, TUBB
